Gene set: dubm complex
Species: Homo sapiens
Database: Harmonizome dataset COMPARTMENTS Text-mining Protein Localization Evidence Scores
Description: A protein complex that forms part of SAGA-type complexes SAGA and SLIK, and mediates deubiquitination of histone H2B. In S. cerevisiae, the DUBm consists of the proteins Ubp8p, Sgf11p, Sus1p, and Sgf73p. (Gene Ontology, GO_0071819)
Set type: cellular component
Association: protein-cellular component associations from automated text-mining of biomedical literature
Measurement: association by text-mining

Genes (38):
- ATXN7L3 (ataxin 7 like 3)
- USP22 (ubiquitin specific peptidase 22)
- ATXN7 (ataxin 7)
- ENY2 (ENY2 transcription and export complex 2 subunit)
- ZNF763 (zinc finger protein 763)
- ZNF569 (zinc finger protein 569)
- ZNF501 (zinc finger protein 501)
- ZNF629 (zinc finger protein 629)
- ZNF44 (zinc finger protein 44)
- BCL6B (BCL6B transcription repressor)
- ZNF436 (zinc finger protein 436)
- ZNF135 (zinc finger protein 135)
- TREX2 (three prime repair exonuclease 2)
- ZKSCAN7 (zinc finger with KRAB and SCAN domains 7)
- H2BC18 (H2B clustered histone 18)
- H2BC9 (H2B clustered histone 9)
- H2BC26 (H2B clustered histone 26)
- H2BC5 (H2B clustered histone 5)
- H2BC7 (H2B clustered histone 7)
- H2BC4 (H2B clustered histone 4)
- H2BC1 (H2B clustered histone 1)
- BCL6 (BCL6 transcription repressor)
- SGF29 (SAGA complex associated factor 29)
- SETD1A (SET domain containing 1A, histone lysine methyltransferase)
- TERF1 (telomeric repeat binding factor 1)
- H2AC7 (H2A clustered histone 7)
- H2AC14 (H2A clustered histone 14)
- H2AJ (H2A.J histone)
- H2AC12 (H2A clustered histone 12)
- H2AC17 (H2A clustered histone 17)
- H2AC11 (H2A clustered histone 11)
- MACROH2A2 (macroH2A.2 histone)
- H2AC8 (H2A clustered histone 8)
- H2AC4 (H2A clustered histone 4)
- H2AZ2 (H2A.Z variant histone 2)
- H2AB1 (H2A.B variant histone 1)
- H2AB2 (H2A.B variant histone 2)
- MACROH2A1 (macroH2A.1 histone)
